Decreased renal tubular phosphate excretion
Homo sapiens, Human Phenotype Ontology gene annotations

Identifier: HP:0005572
Parent terms: is a Abnormality of renal excretion

Genes with this phenotype in their diseases (1):
- GALNT3 (polypeptide N-acetylgalactosaminyltransferase 3): tumoral calcinosis, hyperphosphatemic, familial, 1 (OMIM:211900)
